# ventricular septal defect

Organism: Caenorhabditis elegans
Source: Alliance of Genome Resources disease annotations
Evidence codes: IEA electronic annotation

A heart septal defect characterized by an opening in the interventricular septum, causing a shunt between ventricles.

Associated genes (11):
- mls-1 (T-box transcription factor mls-1): implicated via orthology, IEA based on TBX1 (Hsa)
- ceh-24 (Homeobox protein ceh-24): implicated via orthology, IEA based on NKX2-6 (Hsa)
- mab-9 (T-box protein 12): implicated via orthology, IEA based on TBX20 (Hsa)
- lim-7 (LIM/homeobox protein lim-7): implicated via orthology, IEA based on ISL1 (Hsa)
- hlh-10 (Helix-loop-helix protein 10): implicated via orthology, IEA based on TCF21 (Hsa)
- elt-1 (GATA-type domain-containing protein;Transcription factor elt-1): implicated via orthology, IEA based on GATA4 (Hsa), GATA6 (Hsa)
- elt-4 (putative transcription factor elt-4): implicated via orthology, IEA based on GATA5 (Hsa)
- ceh-28 (Homeobox protein ceh-28): implicated via orthology, IEA based on NKX2-5 (Hsa)
- sem-4 (Spalt-like protein sem-4): implicated via orthology, IEA based on SALL4 (Hsa)
- elt-2 (Transcription factor elt-2): implicated via orthology, IEA based on GATA5 (Hsa)
- K03B8.6 (uncharacterized protein): implicated via orthology, IEA based on MMP9 (Hsa)

Further genes annotated to more specific terms (21):
- ced-5 (Dedicator of cytokinesis protein 1)
- crld-1 (Protein disulfide isomerase crld-1)
- dbl-1 (Protein dbl-1)
- egl-17 (uncharacterized protein)
- hira-1 (Protein HIRA;Protein HIRA-like C-terminal domain-containing protein)
- K07E3.4 (formate--tetrahydrofolate ligase)
- mks-1 (MecKel-Gruber Syndrome (MKS) homolog)
- mlt-4 (ANK_REP_REGION domain-containing protein)
- mthf-1 (putative methylenetetrahydrofolate reductase (NADPH))
- nep-1 (Neprilysin-1)
- nep-11 (Neprilysin-11)
- nep-23 (NEPrilysin metallopeptidase family)
- nep-6 (NEPrilysin metallopeptidase family)
- nhr-2 (Nuclear hormone receptor family member nhr-2)
- osm-1 (Intraflagellar transport protein osm-1)
- ptp-2 (Tyrosine-protein phosphatase non-receptor type ptp-2)
- sex-1 (Steroid hormone receptor family member cnr14)
- ssl-1 (Helicase ssl-1)
- ver-1 (Protein ver-1)
- ver-3 (Tyrosine-protein kinase receptor ver-3)
- ver-4 (Tyrosine-protein kinase receptor ver-4)

Identifier: DOID:1657
Synonyms: congenital ventricular septal defect; interventricular septal defect; intraventricular septal defect; intraventricular septal defects; ventricular heart septal defects; ventricular septal abnormality
Parent terms: is a heart septal defect
Child terms with annotated genes: atrioventricular septal defect (7); Floating-Harbor syndrome (1); double outlet right ventricle (5); tetralogy of Fallot (17)
